Organism: Candida albicans SC5314
Source: Candida Genome Database phenotype annotations

Genes whose perturbation gives this phenotype (5):
- VMA11 (H(+)-transporting V0 sector ATPase subunit c'): null, homozygous diploid, classical genetics, delayed in reaching log phase in liquid YPD PMID:40057552
- CUP5 (H(+)-transporting V0 sector ATPase subunit c): null, homozygous diploid, classical genetics, delayed in reaching log phase in liquid YPD PMID:40057552
- FBA1 (fructose-bisphosphate aldolase): overexpression, homozygous diploid, classical genetics, appears to undergo G1-phase cell cycle arrest PMID:41905605; null, heterozygous diploid, classical genetics, appears to undergo G1-phase cell cycle arrest PMID:41905605
- VMA4 (H(+)-transporting V1 sector ATPase subunit E): null, homozygous diploid, classical genetics, delayed in reaching log phase in liquid YPD PMID:40057552
- SCH9 (serine/threonine protein kinase): null, homozygous diploid, classical genetics PMID:20345900

Phenotype: growth in exponential phase: decreased rate
Growth in liquid culture during the exponential phase.
